Organism: Homo sapiens
Source: DSigDB
Evidence: text mining of abstracts

Genes named with it (1):
- MAOB (monoamine oxidase B): PMID 20674099, 20674099, 20855894, 20855894, 23589499, 23589499

Compound: BENZOFURAN
